Organism: Arabidopsis thaliana
Source: Gene Ontology annotations
Aspect: biological process
Further genes annotated only to more specific terms: 2578
Evidence codes: IEA electronic annotation

Genes annotated directly: involved in, IEA (4):
AT3G02770 AT3G23020 AT5G16450 AT5G56260

GO term: regulation of RNA metabolic process
Any process that modulates the frequency, rate or extent of the chemical reactions and pathways involving RNA.
Identifier: GO:0051252
Synonyms: regulation of RNA metabolism
Parent terms: is a regulation of nucleobase-containing compound metabolic process; is a regulation of macromolecule metabolic process
Regulates: regulates RNA metabolic process
Child terms with annotated genes: regulation of mitochondrial RNA catabolic process (1); regulation of RNA stability (71); negative regulation of RNA metabolic process (316); positive regulation of RNA metabolic process (641); regulation of mRNA metabolic process (119); regulation of rRNA processing (3); regulation of miRNA metabolic process (8); regulation of RNA biosynthetic process (2456)
